tubulin deacetylation
Arabidopsis thaliana, Gene Ontology annotations

The removal of an acetyl group from tubulin. An acetyl group is CH3CO-, derived from acetic [ethanoic] acid.

Identifier: GO:0090042
Parent terms: is a protein deacetylation
Aspect: biological process
Evidence codes: IDA direct assay

Genes annotated directly (1):
- HDA14 (histone deacetylase 14): acts upstream of or within, IDA PMID:22404109
